Organism: Homo sapiens
Source: Gene Ontology annotations
Aspect: biological process
Evidence codes: IBA biological aspect of ancestor; IDA direct assay; IMP mutant phenotype; NAS non-traceable author statement

Genes annotated directly (4):
- G3BP1: involved in, IDA PMID:27022092
- G3BP2: involved in, NAS PMID:27022092
- STYXL1 (serine/threonine/tyrosine interacting like 1): involved in, IMP PMID:20180778; IMP PMID:23163895; IBA
- USP10 (ubiquitin specific peptidase 10): involved in, IDA PMID:27022092; NAS PMID:27022092; IDA PMID:32302570

Complexes and other annotated entities (2):
- G3BP1-USP10, deubiquitinase complex: involved in, IDA PMID:27022092
- G3BP2-USP10, deubiquitinase complex: involved in, NAS PMID:27022092

GO term: negative regulation of cytoplasmic stress granule assembly
Any process that stops or decreases the rate, frequency or extent of cytoplasmic stress granule assembly, the aggregation, arrangement and bonding together of proteins and RNA molecules to form a cytoplasmic stress granule.
Identifier: GO:0062030
Parent terms: is a regulation of cytoplasmic stress granule assembly; is a negative regulation of organelle assembly
Regulates: negatively regulates cytoplasmic stress granule assembly
